Gene set: hamp
Organism: Homo sapiens
Source: Harmonizome dataset GeneRIF Biological Term Annotations
Set type: biological term
Association: gene-biological term associations from literature-supported statements describing functions of genes
Measurement: association by literature curation
hepcidin antimicrobial peptide. The product encoded by this gene is involved in the maintenance of iron homeostasis, and it is necessary for the regulation of iron storage in macrophages, and for intestinal iron absorption. The preproprotein is post-translationally cleaved into mature peptides of 20, 22 and 25 amino acids, and these active peptides are rich in cysteines, which form intramolecular bonds that stabilize their beta-sheet structures. These peptides exhibit antimicrobial activity against bacteria and fungi. Mutations in this gene cause hemochromatosis type 2B, also known as juvenile hemochromatosis, a disease caused by severe iron overload that results in cardiomyopathy, cirrhosis, and endocrine failure. [provided by RefSeq, Oct 2014] (NCBI Entrez Gene Database, 57817)

Genes (14):
- CSNK2A1 (casein kinase 2 alpha 1)
- FTL (ferritin light chain)
- GATA6 (GATA binding protein 6)
- GDF15 (growth differentiation factor 15)
- HAMP (hepcidin antimicrobial peptide)
- HFE (homeostatic iron regulator)
- HJV (hemojuvelin BMP co-receptor)
- ID1 (inhibitor of DNA binding 1)
- PPARGC1A (PPARG coactivator 1 alpha)
- SLC40A1 (solute carrier family 40 member 1)
- SMAD7 (SMAD family member 7)
- TFR2 (transferrin receptor 2)
- ZFPM1 (zinc finger protein, FOG family member 1)
- ZFPM2 (zinc finger protein, FOG family member 2)
